glycerophospholipase activity
Xenopus tropicalis, Gene Ontology annotations

Catalysis of the hydrolysis of a glycerophospholipid.

Identifier: GO:0004620
Synonyms: glycerophospholipid hydrolase activity
Parent terms: is a phospholipase activity
Child terms with annotated genes: A2-type glycerophospholipase activity (31); C-type glycerophospholipase activity (18); D-type glycerophospholipase activity (6); A1-type glycerophospholipase activity (38)
Aspect: molecular function
Evidence codes: IBA biological aspect of ancestor; IEA electronic annotation; ISS sequence or structural similarity

Genes annotated directly (2):
- abhd12 (abhydrolase domain containing 12): enables, ISS
- lipi (lipase, member I): enables, IEA; IBA

Genes annotated directly: enables, IEA (9):
jmjd7-pla2g4b, LOC100492667, LOC101732808, pla2g4a, pla2g4d, pla2g4f, plb1, plbd2, pnpla8

Genes annotated directly: enables, IBA (9):
abhd16a, abhd5, abhd8, ddhd1, ddhd2, sec23ip, smpd2, smpd3, smpd5l

Further genes annotated to more specific terms (68):
- LOC100489174 (pancreatic lipase-related protein 2)
- plcl2 (phospholipase C like 2)
- LOC101733311 (phospholipase A and acyltransferase 1-like)
- LOC100487482 (pancreatic triacylglycerol lipase)
- LOC116406863 (phospholipase A and acyltransferase 4-like)
- proca1 (protein interacting with cyclin A1)
- plcb4 (phospholipase C beta 4)
- LOC116406655 (phospholipase A and acyltransferase 4-like)
- lipc (lipase C, hepatic type)
- LOC394967 (pancreatic lipase)
- pnpla7 (patatin-like phospholipase domain containing 7)
- plcb2 (phospholipase C beta 2)
- pla2g1b (phospholipase A2 group IB)
- gdpd1 (glycerophosphodiester phosphodiesterase domain containing 1)
- enpp2 (ectonucleotide pyrophosphatase/phosphodiesterase 2)
- plcb3 (phospholipase C beta 3)
- plaat4 (phospholipase A and acyltransferase 4)
- plce1 (phospholipase C epsilon 1)
- plcb1 (phospholipase C beta 1)
- LOC100495765 (uncharacterized LOC100495765)
- gdpd5 (glycerophosphodiester phosphodiesterase domain containing 5)
- pla1a (phospholipase A1 member A)
- pla2g12a (phospholipase A2 group XIIA)
- pld1 (phospholipase D1)
- LOC116407767
- plcd3 (phospholipase C delta 3)
- plcd4 (phospholipase C delta 4)
- LOC100486017 (pancreatic triacylglycerol lipase)
- plaat1 (phospholipase A and acyltransferase 1)
- LOC100488279 (pancreatic triacylglycerol lipase)
- pla2g10 (phospholipase A2 group X)
- abhd3 (abhydrolase domain containing 3)
- plaat3 (phospholipase A and acyltransferase 3)
- LOC116408214 (patatin-like phospholipase domain-containing protein 7)
- LOC100486161 (pancreatic triacylglycerol lipase)
- LOC116407702 (phospholipase A2-like)
- pla2g6 (phospholipase A2 group VI)
- napepld (N-acyl phosphatidylethanolamine phospholipase D)
- plcg1 (phospholipase C gamma 1)
- gdpd3 (glycerophosphodiester phosphodiesterase domain containing 3)
- plcd1 (phospholipase C delta 1)
- pld2 (phospholipase D2)
- pla2g1bl (phospholipase A2 group IB like)
- oc90 (otoconin 90)
- pnliprp2 (pancreatic lipase-related protein 2)
- plch1 (phospholipase C eta 1)
- plcg2 (phospholipase C gamma 2)
- pla2g2e (phospholipase A2 group IIE)
- plcl1 (phospholipase C like 1 (inactive))
- pla2g15 (phospholipase A2 group XV)
- plch2 (phospholipase C eta 2)
- lpl (lipoprotein lipase)
- lipg (lipase, endothelial)
- prdx6 (peroxiredoxin 6)
- pnlip (pancreatic lipase)
- pla2g12b (phospholipase A2 group XIIB)
- pld6 (phospholipase D family member 6)
- LOC100496658 (1-phosphatidylinositol 4,5-bisphosphate phosphodiesterase gamma-1)
- smpd1 (sphingomyelin phosphodiesterase 1)
- pnliprp3 (pancreatic lipase-related protein 3)
- pnpla6 (patatin like phospholipase domain containing 6)
- pla2g2d (phospholipase A2 group IID)
- gpld1 (glycosylphosphatidylinositol specific phospholipase D1)
- abhd12b (abhydrolase domain containing 12B)
- pnliprp1 (pancreatic lipase-related protein 1)
- abhd4 (abhydrolase domain containing 4)
- pla2g3 (phospholipase A2 group III)
- LOC100488276 (inactive phospholipase C-like protein 2)
